Set: HP_NEOPLASM_OF_THE_THYROID_GLAND
Species: Homo sapiens
Database: MSigDB 2026.2.Hs, Human Phenotype Ontology
Description: Neoplasm of the thyroid gland. A tumor (abnormal growth of tissue) of the thyroid gland. [https://orcid.org/0000-0002-0736-9199]
Exact source: HP:0100031

Members (70):
MINPP1, BMPR1A, CASP10, MEN1, MDM2, ATM, NTRK1, JAG1, RET, SOX11, SOX4, AKT1, MSH2, CDKN2A, PRKAR1A, PDE11A, HABP2, DPF2, PMS1, CHEK2, KEAP1, NKX2-1, SMARCC2, PMS2, TGFBR2,
ARID1B, WRN, LMNA, CDKN2B, ARID1A, SRGAP1, SLC26A4, NF1, APC, MSH6, MUTYH, PIK3CA, CDC73, FASLG, KCNJ10, FOXI1, DICER1, CDKN1B, SMARCD1, NRAS, SEMA4A, FOXE1, KRAS, SEC23B, FLCN,
FAS, NPAT, POLE, MLH1, BRCA2, SMARCE1, POLD1, PRDM10, SMARCA4, GREM1, ARID2, PTEN, SMARCB1, MSH3, RPS20, TP53, EPCAM, HEPACAM, HRAS, TG
